Ewing Sarcoma/Peripheral Primitive Neuroectodermal Tumor
Homo sapiens, Harmonizome dataset DisGeNET Gene-Disease Associations

Link: https://www.disgenet.org/browser/0/1/0/C3536893
Set type: disease
Association: gene-disease associations curated from genetic association studies
Measurement: genetic association by data aggregation from genome-wide association and other genetic association studies

Genes (94):
KCMF1 RPE65 KCNN2 FLII KLRC4-KLRK1 NUTM1 H4C6 S100A1 ERG ABCC1 FGF2 IGF1R EWSR1 H4C8 CDKN2A H4C3 H4C16 LDOC1 FEV KRT20 S100B CCND1 PARP1 DLEU7 PAX3
TP63 SPARC CD99 LIAT1 ENO2 PIK3CB MTAP NPL BCL2 H4C14 IL6 VIPR2 TP53 H4C2 NR0B1 B3GAT1 UVRAG PIK3CD ABCB1 CKAP4 CEACAM5 DHX9 PDGFC CD34 PIK3CA
CDK4 IGFBP3 STAG2 H4C12 MYCN ASAH1 CASP3 SST IGF1 CAV1 H4C1 FOLH1 FOXO4 H4C15 BCOR SLFN11 CD274 H4C4 GRP H4C13 ECRG4 PIK3CG BMI1 CTNNB1 WRN
HPR SMARCB1 CHGA H4C5 COMMD3-BMI1 MYC KLRK1 CIC VIPR1 TGFBR2 ALK SMUG1 H4C9 LIPI GFAP BRCA2 VIP H4C11 FLI1
